Srsf3
Mus musculus, miEAA, NPInter precursor

microRNAs (5):
mmu-mir-1983, mmu-mir-677, mmu-mir-302a, mmu-mir-19b-2, mmu-mir-374b
